# muscle cell of abdominal 4 ventral oblique muscle 4

Organism: Drosophila melanogaster
Source: FlyBase phenotype annotations (phenotypic class, or the anatomical structure affected)

Any muscle cell (FBbt:00005074) that is part of some abdominal 4 ventral oblique muscle 4 (FBbt:00058607).

Genes whose perturbation gives this phenotype (2):
- LanA (Laminin A): LanA<9-32> (embryonic stage) PMID:7781902
- shakB (shaking B): shakB<2> PMID:10079511; shakB<11> PMID:10079511

Identifier: FBbt:00000795
Synonyms: A4 VO4 cell
Parent terms: is a muscle cell of ventral oblique muscle 4; part of abdominal 4 ventral oblique muscle 4
